PMC4149353-pone.0102909.s006.xlsx-Cortex DLB DOWN-Unnamed 1
Homo sapiens, Enrichr library Rummagene signatures

Study: PMC4149353
Set type: gene sets mined from supplementary tables of open-access papers
Resource: https://rummagene.com/

Labelled down (408):
VAMP2, H1-3, NR4A1, PTPRR, STAT4, ENC1, MKNK1, CCL26, PRKAR2B, GFAP, KCNJ6, PAK1, GNG4, SELP, ABCB1, MAP2K1, CAMK2B, PTN, H2AC4, PPP3R1, ARPC1B, IL12RB2, WNT16, GABRG3, GABRA3,
CLDN5, SMAD3, NCOR2, ACTG1, PGGT1B, MYL6, TNR, MAPK10, DUSP6, LIMK2, YWHAH, CAPZB, PDE1B, L1CAM, DIAPH1, ACTA2, PRKCG, YBX3, CYP21A1P, OSMR, DAB1, PLCB4, PSMB2, PPP3CA, PSMA1,
LAMC1, GRIA2, ITIH2, PIK3R3, CCN2, ALPL, EPHA6, EDNRA, GNG2, GABRA2, THBD, GABRB3, SERPINA3, H3-3A, H1-5, GABRB1, MPZL2, LY96, PLAU, MYH10, PDGFC, ID3, PTK2B, TIMP1, IL23A,
MYH9, ARHGAP32, NR2F2, PDE1A, SPTAN1, CEBPB, FHL2, KIT, PECAM1, GRM1, WIF1, LEPR, LAMB1, CDH1, MYL12A, PDGFD, CTNNA2, GABRB2, GJA5, SCN3A, CACNA1C, GABBR2, NGEF, PCK1, CP,
BMP5, NRP1, PTPRE, ERBB2, CYBA, MYL9, VEGFC, ITPR3, MYL12B, FKBP1C, PLN, PAK5, NEUROD1, GNG11, PYGL, F3, GNAI2, FZD3, KCNJ3, DSTN, PRKAG2, GUCY1B1, NME1, BAMBI, SNAP25,
TNFRSF1B, HDAC7, ATP2A2, PRKAA2, TNFRSF1A, PLA2G4A, VWF, PDGFRB, PRKAB1, JUNB, COL4A2, CDH5, HEY1, ITGA3, EGR1, CCL19, ARPC1A, SLIT2, ANGPT1, TYROBP, VCAM1, LTF, ADCY4, SERPING1, EIF4A2,
GADD45G, TAGLN, TFDP1, CD74, ADD2, FHL5, PDGFRA, NAMPT, ADORA2B, YWHAB, AKAP13, CACNA1A, TPM1, ITGB2, CCND2, HTR2A, ALAS2, SERPIND1, TUBA4A, FZD6, CAMKK2, CAMK4, H1-2, PIP5K1B, RRAS,
CXCL14, SNAI2, CDKN1A, PRKCB, EPHA4, RAPGEF2, BAIAP2, BMPR2, ZIC1, PLAT, CD14, MYH11, PROS1, GABRG1, ACTR2, F13A1, CXCL12, AK5, MSX2, ZYX, IL18, MMP2, THRB, MEF2D, SLC1A2,
EPHA7, ARHGEF3, JAM2, CDK2, ITGB3, SHC1, PRKAR1A, KDR, HLA-DRA, S1PR3, SLCO1C1, CACNA1B, EPHA5, IGFBP3, ACTB, PSMB9, CALD1, HTR1A, TNFRSF11B, EPAS1, ACTC1, NOS1, ROCK2, GRIN2B, CAV1,
CAMK2A, DAB2, CHRM1, ROBO2, VCL, LOX, FLNA, SERPINA1, ZIC2, NET1, GRIN2A, TFDP3, ATP1A1, FBLN1, GRIA3, ABCC8, PHKG1, COL4A1, WASF1, ACTN1, PRKG1, DYNC1I1, SCG2, DSP, CDC42EP3,
H1-4, RGS2, COL1A1, CHGB, PYCARD, ITGB4, H2AC8, SLIT3, ADCY1, COL1A2, RCOR1, HSPA5, PRKAR1B, PSMD13, CHRNA6, ARPC2, GABRA1, HLA-DMA, PFN1, FSHR, KCNMA1, PBX1, CALM3, B2M, DUSP1,
CSPG4, FOXC1, AGT, RAB27A, MARCKS, PDE3A, TGFBR2, DCT, PLCB1, GRIA4, RND1, HRH2, ID2, GNG3, GJB2, SLC6A11, PAK3, ITGA10, KLF4, DAAM1, PLCE1, WNT2, SUMO1, FBXW7, CD81,
UCHL1, TEK, CDC42, LYVE1, ID1, CYFIP2, BMP6, SERPINE2, MET, RELN, IL1R1, GJB6, PPP2CA, PPP3CB, TGFBR3, PRKCA, SERPINE1, CD4, GABRE, MAPK1, PFN2, ACTR3B, ODC1, CHRNB3, SLCO2A1,
GABRG2, IL1RAP, MEF2C, PTGER4, GADD45B, MAPK13, ITGA4, SCN1A, TUBB2B, RHOB, H2BC5, VCAN, PRKCD, ACTR10, NEFL, SIX1, JUN, PKM, ASS1, GRM5, CYSLTR1, BMP4, PTPRM, GRIA1, VIM,
EDN1, JAK2, TUBB4B, SNCAIP, TNC, ITGA5, EFNB2, H2BC13, TTR, FOSL2, PGR, DNM1, PTGS2, LGALS3, IL18R1, NRCAM, H3-5, ANXA1, TUBB6, CAMK1, FOS, NTRK3, GABRD, IFNGR1, GABRA4,
RTN4R, KIF17, SLC1A1, PLXNA2, PTPN5, CHRM3, FN1, CCND1, JAG1, FKBP1A, SCN2A, TOB1, GNB5, F11R, APEX1, YWHAZ, MAP2, ACTG2, CYP21A2, TCF7L2, CARTPT, TSPAN2, WWTR1, TNNT2, ALB,
CHRM4, CYP11A1, CD47, SLC1A3, WNK4, ITPR1, TUBB2A, ITIH3
